hsa-miR-4769-3p
Homo sapiens, Harmonizome dataset TargetScan Predicted Nonconserved microRNA Targets

Link: http://www.targetscan.org/cgi-bin/targetscan/vert_70/targetscan.cgi?mirg=hsa-miR-4769-3p
Set type: microRNA
Association: target gene-microRNA associations predicted using nonconserved miRNA seed sequences
Measurement: association by computational motif search

Genes (462):
RBAK, ZNF268, CCDC126, RADIL, SGCB, CDKN2A, PRIM1, TMEM254, FAM3C, HACE1, TPH2, ITLN1, APPL1, TMEM232, MBD5, C1orf56, INTS6, RCN1, DPPA4, CGREF1, QSER1, ZNF564, ZNF23, PIP5K1B, ABCC6,
SEC22C, LRRC2, CAMLG, GNAT1, RASSF3, PROK1, PPBP, SIGLEC6, CUL3, IP6K3, CRHBP, EARS2, MYOC, ZNF25, ZC3H8, ZNF843, PEX11B, IL36RN, ATL3, TMSB15B, CDAN1, F11, DCLK1, ASXL3, YARS1,
COMMD8, ATF1, DUSP12, DKK1, NR3C1, ODC1, SPDYE3, SRD5A3, SERPINA7, ADAM28, AUTS2, DOCK7, PLAAT1, PILRB, PYDC1, IRF8, ENDOD1, SPDYE1, CNTLN, ADGRF5, SPDYE2, SPDYE6, EPS8L3, PGK1, CHSY1,
PPIAL4E, ADAM9, SHISA9, ACP2, SPDYE5, TMEM182, GLIS3, FRY, SPDYE2B, CCDC102A, CPOX, PRDM7, ZNF396, DPH2, CORO1A, ZNF655, ST8SIA1, RASA3, PYGO2, ERLEC1, B3GNT3, CARTPT, NOTCH1, FOXI1, SMIM14,
PRKX, AKTIP, LOC100132146, TAL1, MTX3, RBMXL1, RASSF4, RHBDF2, NOTCH3, LINC02915, PHYHIPL, SLC16A1, LYVE1, PAX8, CCN5, FAM53B, NLRP3, SIRT5, TNRC6C, MRPL43, PEAR1, UTP6, ADAMTS5, TUSC2, CD300E,
GLYCTK, P2RX5, TMEM242, CSF2, C11orf21, FKBP10, CHTOP, SLC25A36, GINS2, PPM1H, NFKBIE, IRF1, PTAFR, LMOD1, LYL1, CCDC85A, ZDHHC7, EGLN2, SHISA3, GALNT11, TMSB15A, BORCS8, PDP2, PPP1R3A, ADIG,
APOL4, PCDHA1, ITSN2, CD96, CA10, CSNK1G1, MRPL45, USP42, YAP1, MBNL3, NUP50, NIN, TRPC5OS, AS3MT, ANKMY2, HNF1A, CHST14, TMEM106B, TMEM128, NABP2, PLA2G3, NKAIN2, GTPBP1, KCTD17, ELP5,
HECTD2, DBNDD1, KL, BIRC7, PDF, PGM3, SASS6, G6PC1, AMT, IRAK1, FRAS1, ZFP90, PROK2, AADAT, TBC1D12, C4orf46, REXO4, LIX1, DIPK2A, DNMT3A, AIF1L, OGA, NARS2, PROCR, PATE1,
ZNF275, IL13RA1, FAM110C, PCSK7, TNFSF4, AKR7L, HS3ST4, FOXF1, PCSK9, GBA1, AAGAB, SELENOO, ZNF76, ZNF581, GCH1, ZNF135, GRIN2A, TXLNB, OAS3, SUB1, ATXN1L, TTC33, ZNF324B, VEPH1, CNTN4,
EPB41, NEU3, CDH22, ZNF619, SLITRK5, MEOX2, CFAP418, OGFOD2, AP4S1, SYNPO2L, ARHGAP18, CCR6, DOK7, COG8, FERMT1, ZBED10P, UBE3B, TRIP11, DPP3, MSRB2, CDK1, AQR, ESRRB, JADE2, AP1B1,
SELENOF, MR1, ZNF317, ATP10A, IGSF6, FAM76A, SYNE1, TSPYL6, POLK, ADCY6, KDM8, CHRNB2, FRZB, SLC24A5, TRAK2, KLHL18, MFNG, FDFT1, ZNF599, SPTY2D1, EMX2, LDAH, HOXD4, ATXN1, CHM,
LPIN1, NCAM1, MLLT6, MEF2A, PHTF2, HSD17B11, DDX43, KLHL14, TREM1, SMIM43, SYS1, PCDH20, SNRNP25, PATE4, UBXN8, TAF11, B3GNT2, KRT74, ANKS6, ADAT2, NOM1, ZNF343, HS2ST1, DEDD2, CLMN,
AKAP17A, GNS, PAK5, GNL3L, ACVR1C, SLC22A11, MAN2B2, ISYNA1, SLC24A4, CLEC12B, EXTL1, DLG2, PLA2G4A, FAM120C, KIAA1549L, ARL4A, SLC31A2, MRPL15, HPS4, PCDH9, GLRB, TMCO1, MDFI, NIPAL4, HERC3,
DUSP16, MXI1, ARRB1, HNRNPA0, DDX46, HDAC8, GOLGA4, RPS20, SAP18, FAM86C1P, DAB1, KIT, HAL, SLC25A14, PTPRO, HOOK3, ZNF551, IL17A, GEMIN5, PAX5, TAS2R13, USP44, SLC39A8, KLHL15, TRPM7,
RIMBP3C, HBS1L, C2orf72, MTCL3, ZBTB33, H2BC5, RIMBP3B, STK39, ZNF488, KIAA0408, MSTO1, NHEJ1, RIMBP3, TMEM245, KCNC1, C1RL, AKT3, THRAP3, ORC6, PARP8, SPATA31D4, EDNRA, STK3, POLA1, HSBP1L1,
DAB2, OPA1, ZNF304, PCDH7, KDSR, SHPRH, SFMBT1, PRPF38B, CCNI2, ATXN7, ZNF365, PON1, OTOGL, MLH3, SIRPB2, NUP43, ADH1B, TMEM140, ITGB3, TRIM23, OTX2, PIBF1, RNF170, CD28, ASPH,
MB, PANK3, ATF6B, IP6K1, TSTD2, RPAP2, LTV1, PTPMT1, CAB39, RNF182, RPS27A, DLL4, UGGT1, NUP98, CT55, NSD1, CCNF, PTPA, VDR, GSTM4, CLN5, SEC24B, CRY2, INTS3, PGBD2,
PTCD3, DIPK1A, MRPS14, IL33R, TRIM52, TRIT1, UPF2, SIM2, FAS, INA, GATD3, NPC1L1, NDUFB4, DYNLT3, C22orf39, PTEN, SYT9, SLCO4C1, ABHD12, RBM41, GPR107, XIAP, RPRD2, SPSB1, DAD1,
SLC35D2, SMAD5, AVPI1, C8orf34, ALPK1, TMED2, PKHD1, ARMCX6, NDFIP2, LRRC55, PSG11, RHOJ
